developmental disorder of mental health
Homo sapiens, Rat Genome Database disease ontology annotations

A disease of mental health that occur during a child's developmental period between birth and age 18 resulting in retarding of the child's psychological or physical development.

Identifier: DOID:0060037
Parent terms: is a disease of mental health
Child terms with annotated genes: specific developmental disorder (2085); pervasive developmental disorder (1499)
Further genes annotated only to more specific terms: 2817
Evidence codes: IAGP association of genotype and phenotype

Genes annotated directly (3):
- NDUFS7 (NADH:ubiquinone oxidoreductase core subunit S7): IAGP PMID:35642741
- RUNX3 (RUNX family transcription factor 3): IAGP PMID:35642741
- TACR1 (tachykinin receptor 1): IAGP PMID:35642741
